Organism: Homo sapiens
Source: Comparative Toxicogenomics Database

Marker or mechanism genes (8):
- CCL2 (C-C motif chemokine ligand 2): PMID 20102417
- CXCL8 (C-X-C motif chemokine ligand 8): PMID 20102417
- IFNG (interferon gamma): PMID 20102417, 8154019, 9234779
- IL10 (interleukin 10): PMID 20102417
- IL1B (interleukin 1 beta): PMID 20102417
- IL4 (interleukin 4): PMID 20102417
- MMP2 (matrix metallopeptidase 2): PMID 21091666
- TNF (tumor necrosis factor): PMID 20102417

Therapeutic target genes (1):
- IFNG (interferon gamma): PMID 20102417, 8154019, 9234779

Disease: Leishmaniasis, Cutaneous
Identifier: MESH:D016773
